Organism: Homo sapiens
Source: Harmonizome dataset GO Molecular Function Annotations 2025
Set type: molecular function
Association: gene-molecular function associations from curated gene annotations
Measurement: association by literature curation

Genes (36):
ABCC8, ABCC9, HCN1, KCNA2, KCNC4, KCNJ1, KCNK1, KCNK10, KCNK12, KCNK13, KCNK16, KCNK17, KCNK3, KCNK4, KCNK5, KCNK6, KCNK7, KCNK9, KCNN4, KCNQ4, KCNU1, MCOLN1, MCOLN3, MINDY4, P2RX7,
PRKD2, SLC12A2, SLC12A4, SLC12A5, SLC12A6, SLC12A7, SLC12A8, SLC12A9, TMEM175, TMEM38A, TMEM38B

Gene set: potassium ion transmembrane transporter activity
Catalysis of the transfer of potassium ions (K+) from one side of a membrane to the other. (Gene Ontology, GO_0015079)
Link: http://amigo.geneontology.org/amigo/term/GO:0015079
